Compound: [125I]αCGRP
Species: Homo sapiens
Database: Probes & Drugs

Targets (4):
- CALCRL (calcitonin receptor like receptor): agonist
- CALCR (calcitonin receptor): agonist
- RAMP1 (receptor activity modifying protein 1): agonist
- CALCA (calcitonin related polypeptide alpha): cellular pActivity 11.0
